# Golgi vesicle fusion to target membrane

Organism: Macaca mulatta
Source: Gene Ontology annotations
Aspect: biological process
Evidence codes: IEA electronic annotation

The joining of the lipid bilayer membrane around a Golgi transport vesicle to the target lipid bilayer membrane.

Genes annotated directly (2):
- RAB8A (RAB8A, member RAS oncogene family): involved in, IEA
- NKD2 (NKD inhibitor of WNT signaling pathway 2): involved in, IEA

Identifier: GO:0048210
Synonyms: Golgi-derived vesicle fusion to target membrane
Parent terms: is a vesicle fusion; part of Golgi vesicle transport
